# cardiac muscle cell-cardiac muscle cell adhesion

Organism: Drosophila melanogaster
Source: Gene Ontology annotations
Aspect: biological process
Evidence codes: IMP mutant phenotype

The attachment of one cardiomyocyte to another cardiomyocyte via adhesion molecules.

Genes annotated directly (1):
- rhea (rhea): involved in, IMP PMID:26110760

Identifier: GO:0086042
Synonyms: cardiomyocyte-cardiomyocyte adhesion
Parent terms: is a homotypic cell-cell adhesion
